# abnormal germinal center b cell morphology

Organism: Mus musculus (genes given as human orthologs)
Source: Harmonizome dataset MPO Gene-Phenotype Associations
Set type: phenotype
Association: gene-phenotype associations from phenotyping studies of knockout mice
Measurement: association by various assays depending on phenotype

any structural anomaly of a rapidly cycling mature B cell which have downregulated IgD expression and exhibit high levels of binding by peanut agglutinin (PNA), and are involved in T-dependent immune responses; germinal center B cells are found typically in the germinal centers of lymph nodes and spleen (Mammalian Phenotype Ontology, MP_0008176)

Genes (32):
TNIP1, GALNT1, CDH17, SH2D1A, S1PR2, BCL6, TYROBP, WAS, FCGR2B, ICOS, TNF, TNFSF15, CD274, MIR155, DOCK8, POLB, CD40, PTPN22, PKN1, LTB, BATF, CD84, MIR210, ARHGEF1, IL21,
FASLG, RGS13, BACH2, ITK, AICDA, IL2, ZEB1

Link: http://www.informatics.jax.org/searches/Phat.cgi?id=MP:0008176
